Organism: Homo sapiens
Source: DSigDB
Evidence: approved drug, PubChem bioassay activity

Targets (4):
- PDE4A (phosphodiesterase 4A)
- PDE3A (phosphodiesterase 3A)
- ADORA2B (adenosine A2b receptor)
- ADORA1 (adenosine A1 receptor)

Compound: OXTRIPHYLLINE
